Phenotype: Foot oligodactyly
Species: Homo sapiens
Database: Human Phenotype Ontology gene annotations
Description: A developmental defect resulting in the presence of fewer than the normal number of toes.
Identifier: HP:0001849
Synonyms: Missing toes; Oligodactyly of feet
Parent terms: is a Absent toe; is a Oligodactyly

Genes with this phenotype in their diseases (11):
- APC (APC regulator of Wnt signaling pathway): Cenani-Lenz syndrome (ORPHA:3258, occasional)
- DLL4 (delta like canonical Notch ligand 4): Adams-Oliver syndrome 6 (OMIM:616589, 1/23)
- DLX5 (distal-less homeobox 5): split hand-foot malformation 1 (OMIM:183600, frequent)
- ERI1 (exoribonuclease 1): Hoxha-Aliu syndrome (OMIM:620662, 2/4)
- GLI3 (GLI family zinc finger 3): Isolated tibial hemimelia (ORPHA:93322, occasional)
- LRP4 (LDL receptor related protein 4): Cenani-Lenz syndrome (ORPHA:3258, occasional)
- PORCN (porcupine O-acyltransferase): focal dermal hypoplasia (OMIM:305600)
- SF3B4 (splicing factor 3b subunit 4): Nager acrofacial dysostosis (OMIM:154400)
- SMOC1 (SPARC related modular calcium binding 1): microphthalmia with limb anomalies (OMIM:206920, 13/14); Microphthalmia with limb anomalies (ORPHA:1106, frequent)
- WNT10B (Wnt family member 10B): split hand-foot malformation 6 (OMIM:225300)
- WNT7A (Wnt family member 7A): Fuhrmann syndrome (OMIM:228930, frequent); Phocomelia, Schinzel type (ORPHA:2879, very frequent); phocomelia, Schinzel type (OMIM:276820, very frequent)
